PWP2 (Saccharomyces cerevisiae): relations recorded in curated interaction databases

PWP2 interacts with BMS1 (IntAct/BioGRID) [PMID 11805826, 12150911, 16429126, 21724601]; EMG1 (IntAct/BioGRID) [PMID 11805826, 12150911, 16429126]; ESF1 (IntAct/BioGRID) [PMID 11805826, 16429126]; FAF1 (IntAct/BioGRID) [PMID 16762320]; GBP2 (IntAct) [PMID 16429126]; HAS1 (IntAct/BioGRID) [PMID 12150911, 16429126, 21724601, 21825077]; IMD2 (IntAct) [PMID 16429126]; IMD3 (IntAct) [PMID 16429126]; IMP3 (IntAct/BioGRID) [PMID 11805826, 12150911, 16429126]; IMP4 (IntAct/BioGRID) [PMID 11805826, 12150911, 16429126, 21724601]; KRI1 (IntAct) [PMID 16429126]; KRR1 (IntAct/BioGRID) [PMID 11805826, 12150911, 16429126]; LTV1 (IntAct) [PMID 16429126]; MRX5 (IntAct) [PMID 16554755]; NAB2 (BioGRID) [PMID 19840948]; NOB1 (IntAct) [PMID 16429126]; NOC4 (IntAct/BioGRID) [PMID 11805826, 12150911, 16429126, 16554755, 28244370, 29361028]; NOP14 (IntAct/BioGRID) [PMID 11805826, 16429126, 21724601]; NOP56 (IntAct/BioGRID) [PMID 11805826, 12150911, 16429126]; NOP58 (IntAct/BioGRID) [PMID 11805826, 12068309, 12150911, 16429126, 21558325]; NOP9 (BioGRID) [PMID 17956976]; PAB1 (IntAct) [PMID 16429126]; PEX5 (BioGRID) [PMID 24823796]; PNO1 (IntAct/BioGRID) [PMID 16429126]; RCL1 (IntAct/BioGRID) [PMID 12150911, 16429126].
PWP2 interacts with RPL27A (IntAct/BioGRID) [PMID 16429126]; RPL3 (IntAct/BioGRID) [PMID 16429126, 21724601]; RPL30 (IntAct) [PMID 16429126]; RPL36A (IntAct/BioGRID) [PMID 16429126]; RPL5 (BioGRID) [PMID 19789271]; RPL7A (IntAct) [PMID 16429126]; RPS13 (IntAct/BioGRID) [PMID 12150911, 16429126]; RPS17A (IntAct/BioGRID) [PMID 16429126]; RPS17B (IntAct/BioGRID) [PMID 16429126]; RPS3 (IntAct/BioGRID) [PMID 16429126]; RPS5 (IntAct/BioGRID) [PMID 12150911, 16429126]; RRP12 (IntAct/BioGRID) [PMID 12150911, 16429126, 25474739]; RRP36 (IntAct) [PMID 20038530]; RRP9 (IntAct/BioGRID) [PMID 11805826, 12150911, 16429126, 21724601]; SSA1 (IntAct) [PMID 16429126, 19536198]; SSA2 (IntAct) [PMID 16429126]; TIF1 (IntAct) [PMID 16429126]; TSR1 (IntAct) [PMID 16429126]; UTP11 (IntAct/BioGRID) [PMID 11805826, 12150911, 16429126]; UTP15 (IntAct/BioGRID) [PMID 11805826, 12150911, 16429126, 21724601]; UTP18 (IntAct/BioGRID) [PMID 11805826, 11805837, 12150911, 14759368, 15231838, 16429126 and 5 more]; UTP20 (IntAct/BioGRID) [PMID 11805826, 12150911, 16429126, 21724601]; UTP4 (IntAct/BioGRID) [PMID 11805826, 12150911, 16429126, 21724601, 22431976]; UTP6 (IntAct/BioGRID) [PMID 11805826, 11805837, 12150911, 15231838, 16429126, 16554755 and 2 more].
PWP2 is in a complex with UTP18 (IntAct) [PMID 14681455, 27354316, 27980088]; UTP6 (IntAct) [PMID 14681455, 27354316, 27980088].